Transcription factor: NCOA1 (nuclear receptor coactivator 1)
Species: Homo sapiens
Database: ChEA3 tissue library, hematopoietic
Content: genes co-expressed with the factor in samples of this tissue

Co-expressed genes (300):
NDUFB4P3, PFN1P3, ZBED8, HSPBAP1, HPX, RP11-605P22.1, FABP5P5, AC009299.5, ADAM20, RP11-71H17.1, AURKC, ZNF438, CHST14, ATXN7, AC006335.2, SEPTIN7P6, TCEA1P4, FNDC3CP, AC013286.1, SLC4A7, BNIP3P40, GIMAP3P, FBXL13, RP11-753B7.2, CYP2G1P,
RP11-258C19.4, ZNF226, RP11-508N22.9, SYAP1, RP11-397J20.1, OR2A4, SLC2A10, RP11-20I6.1, RP1-186E20.1, RP13-492C18.1, FETUB, HMGN2P26, AC026369.1, DNAH1, RP11-146P2.1, ZNF700, RD3L, GNRHR2P1, RP11-445P17.6, AL133247.3, TEAD4, CAV3, CDK15, OBSL1, RP11-230C9.1,
ZNF317P1, AC093166.1, RP11-460N20.7, BTN2A1, FRY, RP11-468N14.09, RPS2P39, FAM53A, SGO1P2, NDUFA5P9, RP11-257I8.1, RECQL5, SAPCD1, MTCO1P29, ZBTB34, METTL15P3, STSP1, CTD-2132H18.5, PIP4K2A, RBCK1, RP11-295P9.2, HAUS1P1, JMJD8, TAS2R3, EIF4A2P3,
RP3-391O22.1, GPRASP3, RP11-320A16.1, OR5K4, SLC19A2, IQCB2P, SLC12A6, QTRT2, THAP12P8, RP11-15K19.2, AC018892.9, TRIM64C, KAT14, RPS29P2, RP11-579O24.1, HNRNPA1P70, GSTK1, TRMT10B, EIF2AK2, SACK1F, RP11-322E11.1, OR2A7, CYYR1, ZNF542P, ART1,
RP11-356C4.6, RPL12P35, RP11-1046B16.1, PBX1, MAP4K3, RP11-293D9.2, RHO, AC097523.3, SYNRG, RP11-265G8.3, SOCS7, ZNF484, RP11-16E23.4, RP11-318A15.7, CTD-2510F5.6, RP11-325E14.2, RP11-465N4.2, ATP5PDP3, CCDC171, CTB-1144G6.5, CTB-31N19.2, IQCF2, KRTAP6-3, COX6CP3, RPL12P39,
EIF2B2, RPL18P11, SEC14L1P1, MORN1, FAM27D1, ARL4AP2, GARS1P1, DYRK1A, RP11-349G13.3, MTRES1, AC012354.8, RPL7P31, NHLRC2, GDF10, RP11-432M8.18, RP11-368J21.4, FBXO22, ANKS6, PSMA6P4, RING1, UBE2V1P6, AP000350.10, RPL17P44, IFNL3P1, AC006116.27,
NPM1P30, KDM6A, OR2AG1, BP-21264C1.1, GAPDHP32, ZNF29P, AC006028.11, GABPA, RP11-1060J15.5, EIF4A2P4, TMEM50B, CRYBA4, GJA8, CTB-60B18.17, RP11-79P5.10, ALKAL2, AC240274.1, CEP44, UBE2A, WARS1P1, NPC1L1, ZNF222, CLCF1, LSG1, FTCDNL1,
ELOVL7, VWA8, NUTF2P7, HSPE1P27, CTD-2139B15.1, PDE1B, RP11-589M4.4, EIF4A1P12, RP11-350D17.3, CHRNA2, MMP20, RP11-57K17.1, PITRM1, OR13A1, LRRC9, RPS18P9, NLRP1, STON2, ZMYND8, LNP1, MRPL21, WDR73, PAIP2B, SLC26A3, ZNF559,
EEF1A1P41, TP53BP2, BIRC8, RP1-273G13.2, TNKS2, ETV6, ZNF75BP, YWHAZ, RP11-403P14.1, RPS3P6, KRT42P, GABRR2, EPSTI1, RP11-863K10.4, RBM19, NPIPB9, TMEM167B, PAFAH2, RP1-7G5.5, CFAP96, MON1B, RP11-533F5.2, XXBAC-BPG111L9.8, RP11-986E7.2, RP11-846F4.6,
HNRNPA1P66, NBAS, AC018512.1, ULBP2, BAZ2B, PLA2G4F, ZNF714, BAG5, LPAR2, ZMYND10, SPECC1L, ZNF528, CCDC88A, DSG4, ST8SIA5, DNAJC24, ARL1, BPIFB4, KRT26, CTD-2547E10.3, MAML3, XTBD1P1, RP11-448N11.1, ZNF10, GLYCTK,
PRMT5, SPIDR, RP11-267M23.6, CAND2, CASP10, IVD, CZIB, HABP2, SNX16, AP002381.2, BEND3P2, DNAJC8P1, DND1, KB-1090H4.2, WSB1, AL513523.1, AL513523.2, SPRY2, RP11-467P22.5, SDR42E2, AC114783.1, PMPCB, ARMCX3, AC096949.1, RPL12P25,
RPL21P42, RP11-558O12.1, UPF3AP2, PDZD8, CCKBR, CASC3, RP11-34E5.4, ARL4AP1, ZNF267, PUS10, RTN3P1, XKRY, SYT10, XKR3, TSPYL1, ZNF19, DCAF6, AGK, TWSG1, SDCBPP1, CCAR1, CCDC83, RPL26P37, CCND3P1, CWC25
